# SOD2

Organism: Homo sapiens
Source: Harmonizome dataset Pathway Commons Protein-Protein Interactions
Set type: interacting protein
Association: protein-protein associations from low-throughput or high-throughput protein-protein interaction data
Measurement: association by data aggregation

superoxide dismutase 2, mitochondrial. This gene is a member of the iron/manganese superoxide dismutase family. It encodes a mitochondrial protein that forms a homotetramer and binds one manganese ion per subunit. This protein binds to the superoxide byproducts of oxidative phosphorylation and converts them to hydrogen peroxide and diatomic oxygen. Mutations in this gene have been associated with idiopathic cardiomyopathy (IDC), premature aging, sporadic motor neuron disease, and cancer. Alternate transcriptional splice variants, encoding different isoforms, have been characterized. [provided by RefSeq, Jul 2008] (NCBI Entrez Gene Database, 6648)

Genes (142):
SSBP1, DYNC1LI1, HNRNPH3, PPIA, ELAVL1, HNRNPA1, TKT, SUMF2, NACA, HIBCH, HNRNPAB, HSPA1L, PRDX4, AIFM1, PRDX6, S100A4, RPLP2, CALM1, TBL2, CST4, CFL1, HNRNPA2B1, YWHAB, LMNA, PSMB3,
GET4, VAT1, PRKCSH, PKM, SYNCRIP, VPS35, HSP90B1, MYH8, PABPC1, EEF1B2, PGK1, CMBL, AMY1A, YWHAZ, HYOU1, CTSD, EIF1B, SUMO1, H2AX, TOR1A, CST1, PCBP2, TOR1B, PSMB4, HNRNPC,
ANXA2, TXNDC12, MSI2, ALDOA, TMEM131, HNRNPR, SMARCA2, NABP2, ZC3H11A, HEXA, ILF2, RIPK2, SLC25A6, ERP29, LGALS3BP, SCRN1, POFUT1, VHL, NOL12, NONO, SOD1, TAGLN2, TNIK, UBC, TRAP1,
PDCD6, USP36, RAB11B, PRDM2, APP, TXNDC5, YWHAE, RPN2, GOLGB1, UBL4A, P4HA2, AURKA, HSD17B10, PDIA6, MCC, EIF2S2, RPL21, PDIA4, EIF4A1, GANAB, KIAA1549, PSME3IP1, TCEAL9, CLU, PEF1,
ENO1, BTF3, STX7, RAB4A, RMDN1, FKBP10, MATR3, IKBKE, HSP90AA1, ANXA5, CCT5, RPS3A, PRDX3, ALDH5A1, GLB1, PLOD1, MSN, ERO1A, HLA-B, H4C6, VAPA, P3H1, P4HB, HSPA9, PAK2,
CALR, HSPA1B, HNRNPDL, CPS1, NAXE, PTGES2, MPG, HNRNPD, ALYREF, CYP4F12, LDHB, HDHD2, SMARCA5, RPS10, PARP1, ABHD10, ARF6

Link: http://www.ncbi.nlm.nih.gov/gene/6648
